Transcription factor: ZNF92 (zinc finger protein 92)
Species: Homo sapiens
Database: TransmiR v3, ChIP-seq

Level 1: binding at a predicted promoter (49):
hsa-mir-12122, hsa-mir-139, hsa-mir-181c, hsa-mir-181d, hsa-mir-1825, hsa-mir-198, hsa-mir-23a, hsa-mir-24-2, hsa-mir-27a, hsa-mir-3135a, hsa-mir-3163, hsa-mir-3190, hsa-mir-3191, hsa-mir-320e, hsa-mir-345, hsa-mir-4425, hsa-mir-4492, hsa-mir-4499, hsa-mir-4506, hsa-mir-4648, hsa-mir-4669, hsa-mir-4672, hsa-mir-4726, hsa-mir-4734, hsa-mir-4776-2,
hsa-mir-4800, hsa-mir-483, hsa-mir-486-1, hsa-mir-5001, hsa-mir-5088, hsa-mir-5093, hsa-mir-5189, hsa-mir-5194, hsa-mir-548s, hsa-mir-5584, hsa-mir-642b, hsa-mir-6504, hsa-mir-6510, hsa-mir-6734, hsa-mir-6753, hsa-mir-6787, hsa-mir-6796, hsa-mir-6813, hsa-mir-6821, hsa-mir-6830, hsa-mir-7106, hsa-mir-7850, hsa-mir-7854, hsa-mir-8085

Level 2: binding at a promoter supported by high-throughput data (6):
- hsa-mir-33b
- hsa-mir-3620
- hsa-mir-4485
- hsa-mir-6777
- hsa-mir-6838
- hsa-mir-762
